Organism: Homo sapiens
Source: miEAA, GO Annotations indirect mature

microRNAs (47):
- hsa-miR-101-3p
- hsa-miR-4255
- hsa-miR-3162-3p
- hsa-miR-5010-3p
- hsa-miR-124-3p
- hsa-miR-7108-5p
- hsa-miR-183-3p
- hsa-miR-34a-3p
- hsa-miR-34b-5p
- hsa-miR-122b-5p
- hsa-miR-34c-3p
- hsa-miR-3688-5p
- hsa-miR-34a-5p
- hsa-miR-5586-3p
- hsa-miR-875-5p
- hsa-miR-512-5p
- hsa-miR-607
- hsa-miR-150-3p
- hsa-miR-142-3p
- hsa-miR-370-3p
- hsa-miR-885-5p
- hsa-miR-520h
- hsa-miR-200a-3p
- hsa-miR-8062
- hsa-miR-375-3p
- hsa-miR-506-5p
- hsa-miR-1226-3p
- hsa-miR-155-5p
- hsa-miR-30a-5p
- hsa-miR-520g-3p
- hsa-miR-181a-5p
- hsa-miR-2113
- hsa-miR-744-5p
- hsa-miR-3973
- hsa-miR-331-3p
- hsa-miR-4765
- hsa-miR-548l
- hsa-miR-221-3p
- hsa-miR-7849-3p
- hsa-miR-3144-3p
- hsa-miR-200a-5p
- hsa-miR-532-3p
- hsa-miR-4474-3p
- hsa-miR-214-3p
- hsa-miR-624-3p
- hsa-miR-320a-3p
- hsa-miR-891a-3p

microRNA set: canonical Wnt signaling pathway involved in negative regulation of apoptotic process (GO:0044336)
